Organism: Schizosaccharomyces pombe
Source: Gene Ontology annotations
Aspect: biological process
Evidence codes: IBA biological aspect of ancestor; IDA direct assay; IEA electronic annotation; IGI genetic interaction; ISO sequence orthology; ISS sequence or structural similarity

Genes annotated directly (7):
- bxi1 (BAX inhibitor family protein Bxi1): involved in, IEA
- cch1 (calcium channel protein Cch1): involved in, IEA
- meu29 (protein meu29): involved in, ISO
- msy1 (MS ion channel protein 1): involved in, IDA PMID:22910366; IBA
- pmc1 (P2 type calcium transporting P-type ATPase Pmc1): involved in, IEA; ISO
- pmr1: involved in, IGI with pdt1 PMID:14723709; IBA; IEA
- rsn1 (Ca(2+) transporter Rsn1): involved in, ISS

Genes annotated directly: involved in, IBA (5):
gdt1, gdt2, msy2, sst1, vcx1

Further genes annotated to more specific terms (4):
pkd2 SPOM_SPAC24H6.13 yam8 trp1322

GO term: calcium ion transmembrane transport
A process in which a calcium ion is transported from one side of a membrane to the other by means of some agent such as a transporter or pore.
Identifier: GO:0070588
Synonyms: calcium ion membrane transport; transmembrane calcium transport
Parent terms: is a calcium ion transport; is a monoatomic cation transmembrane transport
Child terms with annotated genes: Golgi calcium ion transmembrane transport (1); calcium ion transmembrane import into cytosol (5); calcium ion import into vacuole (1)
